heparan sulfate 6-sulfotransferase activity
Arabidopsis thaliana, Gene Ontology annotations

Catalysis of the reaction: alpha-D-glucosaminyl-[heparan sulfate](n) + 3'-phosphoadenylyl sulfate = 6-sulfo-alpha-D-glucosaminyl-[heparan sulfate](n) + adenosine 3',5'-bisphosphate + H+.

Identifier: GO:0017095
Synonyms: heparan sulfate 6-O-sulfotransferase activity; heparan sulphate 6-O-sulphotransferase activity
Parent terms: is a heparan sulfate sulfotransferase activity
Aspect: molecular function
Evidence codes: IBA biological aspect of ancestor

Genes annotated directly (1):
- TPST (tyrosylprotein sulfotransferase): enables, IBA
